Organism: Homo sapiens
Source: Enrichr library GO Biological Process 2026
Set type: genes annotated to a Gene Ontology biological process
Resource: http://www.geneontology.org/

Genes (161):
GSTP1, CCL28, CD68, TRIB1, S100A8, IL36G, PDE4B, LDOC1, SERPINE1, SMAD6, XBP1, PF4, IL18RAP, PTPN22, IL36A, CYP27B1, ERBIN, FBXO3, NR4A1, CPS1, TNF, CCL2, CD200, PYCARD, IL23R,
NLRP3, MMP8, CTR9, IL18R1, IFNAR1, TLR4, GIT1, CXCL13, BPI, CXCL10, NFKBIB, MAPKAPK3, NR1H3, MMP3, NFKBIL1, ZFP36, IRAK3, TNIP3, IL18, CACTIN, TAB2, HNRNPA0, IL12A, PABPN1, B2M,
FER, ADAM9, GBP3, CD274, AXL, NOS2, SNCA, NLRP7, TRIM41, NOCT, PF4V1, RHOA, IL36RN, CXCL6, LILRB2, TRIM6, HMGB2, TICAM1, SLPI, NOS3, CASP1, S100A7, IL6, TNIP2, CCR5,
CARD16, GFI1, F2R, TIRAP, TNFSF4, FCAR, CD180, CD6, S100A14, FOXP1, RPS6KA3, SHPK, CX3CR1, LILRB1, NOD2, LGALS9, PLAA, SELE, PDCD4, UPF1, DAB2IP, MAPKAPK2, OTUD5, NFKB1, CXCL5,
IRGM, PAF1, MYD88, LBP, CD80, NOS1, ADAM17, IL36B, RELA, LY96, PPBP, STAP1, PALM3, MEF2C, CD14, LIAS, MAPK8, IL10, PPM1E, VIM, NR1D1, WNT5A, SLC11A1, BCL10, PRDX3,
PELI1, IRAK1, TNFAIP3, CTSG, CXCL9, ACOD1, PDCD1LG2, CASP7, ZC3H12A, CCL27, CD86, IL37, CXCL8, SCARB1, TICAM2, IL38, TNIP1, MAPK14, CITED1, TNFRSF1B, IL1A, HMGB1, SBNO2, SRR, SELENOS,
GCH1, CHMP5, GBP2, NUGGC, SELP, MMP9, TNFRSF11A, TRAF6, CDC73, IL1B, ANKRD1

Set: Response to Lipopolysaccharide (GO:0032496)
